dendritic cell, large intestine
Homo sapiens, Human Reference Atlas ASCT+B tables

Located in: gut associated lymphoid tissue (GALT)/lamina propria; gut associated lymphoid tissue (GALT)/Isolated lymphoid follicles (ILF); dermal skin-associated lymphoid tissue; subcutaneous skin-associated lymphoid tissue
Organ: large intestine
References: PMID:32160523 PMCID:PMC7155934; https://doi.org/10.1016/j.immuni.2020.02.001; PMID:24997029; https://doi.org/10.1007/978-1-4939-0897-4_3

Gene markers (5):
HLA-DR, ITGAX, IL3RA, integrin subunit alpha E/CD103, integrin subunit alpha M/CD11b

Protein markers (5):
HLA-DR, IL3RA, integrin subunit alpha E/CD103, integrin subunit alpha M/CD11b, ITGAX
